Organism: Xenopus laevis
Source: Gene Ontology annotations
Aspect: biological process
Evidence codes: IEA electronic annotation

Genes annotated directly (1):
- rrm1.L (ribonucleotide reductase M1 L homeolog): acts upstream of or within, IEA

Further genes annotated to more specific terms (46):
gpi.L aldoc.L pklr.L bpgm.L pfkm.L gapdh.S ak2.S eno1.L tpi1.S ak1.L pfkp.L hkdc1.L pgk1.L gapdh.L gck.L ak4.S pfkm.S ak4.L bpgm.S ak2.L aldoa.S ak1.S pkm.L tpi1.L pgam1.S
ak3.S hk1.L hk3.S pgk1.S pgam2.S gpi.S pgam2.L eno1.S pklr.S pkm.S aldob.L eno3.L eno4.L pgam1.L aldoa.L hk3.L ak3.L hkdc1.S aldob.S pfkp.S foxk2.L

GO term: ribonucleoside diphosphate metabolic process
The chemical reactions and pathways involving a ribonucleoside diphosphate, a compound consisting of a nucleobase linked to a ribose sugar esterified with diphosphate on the sugar.
Identifier: GO:0009185
Synonyms: ribonucleoside diphosphate metabolism
Parent terms: is a nucleoside diphosphate metabolic process
Child terms with annotated genes: purine ribonucleoside diphosphate metabolic process (46); ribonucleoside diphosphate biosynthetic process (8); ribonucleoside diphosphate catabolic process (38)
